MRK-898
Homo sapiens, Probes & Drugs

Targets (6):
- GABRA1 (gamma-aminobutyric acid type A receptor subunit alpha1): cellular pActivity 8.92
- GABRA2 (gamma-aminobutyric acid type A receptor subunit alpha2): cellular pActivity 9.07
- GABRA3 (gamma-aminobutyric acid type A receptor subunit alpha3): cellular pActivity 9.14
- GABRA5 (gamma-aminobutyric acid type A receptor subunit alpha5): cellular pActivity 9.3
- GABRB3 (gamma-aminobutyric acid type A receptor subunit beta3): cellular pActivity 9.07
- GABRG2 (gamma-aminobutyric acid type A receptor subunit gamma2): cellular pActivity 9.07
